Organism: Rattus norvegicus
Source: Gene Ontology annotations
Aspect: biological process
Evidence codes: IBA biological aspect of ancestor; IDA direct assay; IEA electronic annotation; IMP mutant phenotype; ISO sequence orthology; ISS sequence or structural similarity

Genes annotated directly (13):
- Usp7 (ubiquitin specific peptidase 7): involved in, ISS; ISO
- Erfe (erythroferrone): involved in, IBA
- Sik1 (salt-inducible kinase 1): involved in, ISS; IEA; ISO
- Il6 (interleukin 6): involved in, IDA PMID:16308834
- Kat2a (lysine acetyltransferase 2A): involved in, IEA; ISO
- Mtcl2 (microtubule crosslinking factor 2): involved in, IEA; ISO
- C1qtnf3 (C1q and TNF related 3): acts upstream of or within, ISO | involved in, IEA; ISO
- Gck (glucokinase): involved in, ISS; ISO
- Tcf7l2 (transcription factor 7 like 2): involved in, IMP PMID:21901280
- Pgp (phosphoglycolate phosphatase): involved in, IMP PMID:26755581; ISO
- Mup4l1 (major urinary protein 4 like 1): involved in, ISS
- C1qtnf12 (C1q and TNF related 12): acts upstream of or within, ISO | involved in, IBA
- Cry1 (cryptochrome circadian regulator 1): involved in, ISS; ISO

Genes annotated directly: involved in, ISO (6):
- Clk2 (CDC-like kinase 2)
- Ep300 (EP300 lysine acetyltransferase)
- Ins2 (insulin 2)
- Mst1 (macrophage stimulating 1)
- Nr0b1 (nuclear receptor subfamily 0, group B, member 1)
- Sirt6 (sirtuin 6)

Genes annotated directly: acts upstream of or within, ISO (4):
- Adipoq (adiponectin, C1Q and collagen domain containing)
- Lepr (leptin receptor)
- Obp2a (odorant binding protein 2A)
- Serpina12 (serpin family A member 12)

GO term: negative regulation of gluconeogenesis
Any process that stops, prevents, or reduces the frequency, rate or extent of gluconeogenesis.
Identifier: GO:0045721
Synonyms: down regulation of gluconeogenesis; down-regulation of gluconeogenesis; downregulation of gluconeogenesis
Parent terms: is a regulation of gluconeogenesis; is a negative regulation of biosynthetic process; is a negative regulation of carbohydrate metabolic process; is a negative regulation of small molecule metabolic process
Regulates: negatively regulates gluconeogenesis
